TOM complex
Homo sapiens, Gene Ontology annotations

A large mitochondrial outer membrane translocase complex that mediates transport of proteins into mitochondrial compartments. TOM transports beta-barrel precursors across the outer membrane and the sorting and assembly machinery (SAM complex) inserts them into the target membrane.

Identifier: GO:0140596
Synonyms: translocase of the outer mitochondrial membrane
Parent terms: is a mitochondrial outer membrane translocase complex
Aspect: cellular component
Evidence codes: IBA biological aspect of ancestor; IDA direct assay; NAS non-traceable author statement

Genes annotated directly (9):
- TOMM5 (translocase of outer mitochondrial membrane 5): part of, NAS PMID:18331822
- TOMM7 (translocase of outer mitochondrial membrane 7): part of, NAS PMID:18331822
- TOMM6 (translocase of outer mitochondrial membrane 6): is active in, IDA PMID:40080546 | part of, NAS PMID:18331822; IBA
- TRABD (TraB domain containing): part of, IDA PMID:40105103
- TOMM22 (translocase of outer mitochondrial membrane 22): part of, NAS PMID:18331822
- MUL1 (mitochondrial E3 ubiquitin protein ligase 1): part of, IDA PMID:40105103
- TOMM70 (translocase of outer mitochondrial membrane 70): part of, NAS PMID:18331822
- TOMM40 (translocase of outer mitochondrial membrane 40): part of, NAS PMID:18331822
- TOMM20 (translocase of outer mitochondrial membrane 20): part of, NAS PMID:18331822
